Organism: Mus musculus
Source: MSigDB 2026.2.Mm, Mammalian Phenotype Ontology

Members (10):
Atcayos Hdnr Scube3 Agtr2 Nkx2-5 Stk39 Terc Klk1 Lmna Tlr2

Set: MP_DECREASED_HEART_LEFT_VENTRICLE_WEIGHT
less than average weight of the heart left ventricle compared to the average for a particular population
Exact source: MP:0003916
